Organism: Mus musculus
Source: DIANA-TarBase v9

Targets supported by HITS-CLIP (1):
- Sell (selectin, lymphocyte)

microRNA: mmu-miR-7115-3p
